# lagging chromosomes during meiosis I

Organism: Schizosaccharomyces pombe
Source: PomBase single-locus phenotype annotations

A cellular process phenotype in which homologous chromosomes or sister chromatids do not move towards the spindle poles at the same time during meiosis I, but instead one or more chromosomes remain distant from the spindle pole after the bulk of the DNA has separated. Segregation may stop before completing separation of chromosomes, or may eventually be completed.

Genes whose perturbation gives this phenotype (3):
- sgo2 (shugoshin Sgo2): sgo2delta (deletion, microscopy) PMID:14972679
- klp6 (kinesin-8 family plus-end directed microtubule motor Klp6): klp6delta (deletion, microscopy) PMID:34346498
- csm1 (microtubule-site clamp monopolin complex subunit Csm1/Pcs1): csm1delta (deletion, microscopy) PMID:12689592

Identifier: FYPO:0004393
Synonyms: lagging chromosomes during first meiotic nuclear division
Parent terms: is a lagging meiotic chromosomes; is a abnormal homologous chromosome segregation
